regulation of intracellular cholesterol transport (GO:0032383)
Mus musculus, miEAA, GO Annotations indirect mature

microRNAs (7):
mmu-miR-124-3p, mmu-miR-3104-3p, mmu-miR-26a-5p, mmu-miR-26b-5p, mmu-miR-1298-5p, mmu-miR-669n, mmu-miR-592-5p
